Organism: Homo sapiens
Source: miEAA, miRBase Seed family mature

microRNAs (1):
- hsa-miR-6514-3p

microRNA set: UGCCUGU
